Organism: Homo sapiens
Source: Harmonizome dataset PFOCR Pathway Figure Associations 2024
Set type: pathway
Association: protein-pathway associations extracted from figures in published literature
Measurement: association by literature curation

Genes (13):
PKM, CCL20, IFNG, TLR4, IRF1, CYBB, GBP2, PARP14, CD14, NDUFS1, RELA, MERTK, TNF

Gene list: PMC10879484__F7
Predicted activation of macrophage classical activation signaling pathway in parenteral nutrition piglets (Pathway Figure Optical Character Recognition, )
Study: PMC10879484
Link: https://pfocr.wikipathways.org/figures/PMC10879484__F7.html
